Organism: Bos taurus
Source: Gene Ontology annotations
Aspect: molecular function
Evidence codes: IEA electronic annotation

Genes annotated directly (1):
- CACNA2D1 (calcium voltage-gated channel auxiliary subunit alpha2delta 1): contributes to, IEA

GO term: voltage-gated calcium channel activity involved in bundle of His cell action potential
Enables the transmembrane transfer of a calcium ion by a voltage-gated channel across the plasma membrane of a bundle of His cardiac muscle cell that contributes to the depolarization phase of an action potential. A voltage-gated channel is a channel whose open state is dependent on the voltage across the membrane in which it is embedded.
Identifier: GO:0086057
Synonyms: voltage-gated calcium channel activity involved in bundle of His cardiac muscle cell action potential
Parent terms: is a voltage-gated calcium channel activity involved in cardiac muscle cell action potential
